GO term: tryptophanyl-tRNA aminoacylation
Species: Macaca mulatta
Database: Gene Ontology annotations
Description: The process of coupling tryptophan to tryptophanyl-tRNA, catalyzed by tryptophanyl-tRNA synthetase. The tryptophanyl-tRNA synthetase is a class-I synthetase. The activated amino acid is transferred to the 2'-OH group of a tryptophan-accetping tRNA. The 2'-O-aminoacyl-tRNA will ultimately migrate to the 3' position via transesterification.
Identifier: GO:0006436
Parent terms: is a tRNA aminoacylation for protein translation
Aspect: biological process
Evidence codes: IEA electronic annotation

Genes annotated directly (1):
- WARS1 (tryptophanyl-tRNA synthetase 1): involved in, IEA
